polyubiquitin modification-dependent protein binding (GO:0031593)
Drosophila melanogaster, FlyEnrichr library GO Molecular Function 2018

Set type: genes annotated to a Gene Ontology molecular function

Genes (11):
mh, CG7546, Rpn10, TER94, Rad23, key, ref(2)P, trbd, CG10694, LUBEL, morgue
